Organism: Homo sapiens
Source: Harmonizome dataset HPO Gene-Disease Associations
Set type: phenotype
Association: gene-phenotype associations by mapping disease genes to disease phenotypes
Measurement: association by data aggregation

Genes (9):
IL2RG DCLRE1C ABCD3 RAG2 ATM RAG1 G6PC3 TTC7A PEX5

Set: hypoplasia of the thymus
Underdevelopment of the thymus. (Human Phenotype Ontology, HP_0000778)
Link: http://compbio.charite.de/hpoweb/showterm?id=HP:0000778
